Factor: MCM3 (minichromosome maintenance complex component 3)
Species: Homo sapiens
Database: ChIP-Atlas target genes
Method: ChIP-seq peaks within 1 kb of the transcription start site, averaged over public experiments; at most 1,000 genes are listed

Genes ranked by mean peak score (1000):
FABP6, YJU2, FCHSD2, WASF2, STAT6, CASC3, GPR137, DUX4, KCNH2, RICTOR, MTRNR2L8, MAP3K13, SLC2A12, LGR6, FANK1, RGPD2, RGPD1, SPATC1L, NRSN2, TSC22D4, BBS12, ZCCHC24, CABIN1, CCDC174, RIMBP3C,
RIMBP3B, SPDYE14, SPDYE10, OBSL1, ANXA2, SRFBP1, PTGS1, GCDH, SH3PXD2A, CDON, MTRNR2L2, MAP4, LEMD2, ZNF300, NCR3, SRPRB, TGM2, ERAP1, NDUFA2, IK, SEPTIN4, PAXBP1, INHA, ADAMTS14, GOLGA6L7,
DNMBP, SPRN, FARP2, HYAL1, RASSF8, KISS1, DENND5B, RAB7B, RGPD6, KANSL1, CAPRIN2, SLC66A2, SLC35E2A, YBX3, MAST2, CASK, PLCE1, TSPAN9, USP17L5, USP17L30, USP17L29, USP17L28, USP17L27, USP17L26, USP17L25,
USP17L24, ECE1, SLX1B, SLX1A, BOLA2, MAP3K12, CIAO3, CIMIP5, BOLA2-SMG1P6, RGS6, CCN1, OPN4, P3H3, RASD2, PLEKHG6, RELT, PLXNA4, RASL12, ERG, HTRA4, SLC18A2, VWA2, SEPTIN8, FAM217A, TEX56P,
GPR85, BMAL2, NRG3, ZNF141, TACSTD2, PLEKHA1, KCNA6, PTPRE, GPR62, TRIM58, RBP4, SEC24B, RAPH1, DCAF12L1, UNC5B, GOLGA7B, TUBA1A, TM9SF3, MFAP3L, ZNF22, RIMBP3, OXSR1, RASA4B, SMIM41, RBM44,
PTMS, PHF19, CCDC187, RGPD3, ZMYM3, TFAP4, STAT5B, KIAA2013, SRXN1, PIK3AP1, HACD2, ZNF350, SCTR, ZNF615, TTC39A, ADAM23, USP31, GRK5, DYNLT4, E2F1, PLBD1, RPAP3, PCGF5, ADSS1, TMTC1,
XPO6, RRAS2, GAA, SLC41A3, GGACT, TPTE, PRLH, LGI2, DPY19L3, COX8C, DND1, NES, KAT6B, DNM1L, CSNK1G3, PTBP1, LTB4R2, LTB4R, CIDEB, ZNF649, TMEM248, PDCD7, PRR23C, GLB1L3, PHYH,
KCNK10, ZNF592, TSPAN11, CCNI2, FAM174B, CKAP4, DACT2, ATRNL1, ADAMTS8, ABCB4, RFX8, UBTD2, FAM228A, ARHGAP39, AMPD3, WNT5B, SLC16A12, PKP2, CYP4F11, PPP1R9A, CTXND1, RCN2, NDRG4, ECHDC3, TPBGL,
CCSER2, SLK, RGPD4, LAMA5, MLYCD, DUSP22, FOXI3, TACC1, ORAI2, CISD3, BACH1, CHRNA7, MAP1LC3B, KBTBD13, FBXO31, TNKS2, RASA4, MYO5A, TCP11, ESPNL, RAB4A, STXBP6, LGALS3, HRH1, FBXL14,
FHIP2A, COPRS, BCL9, PSD3, NAP1L4, PIK3R3, TNPO1, KAZALD1, TMEM171, LPGAT1, INPP5F, CRACR2A, RHOBTB1, INA, TRMT2A, RASSF1, RANBP1, NEURL1, LRMDA, BNIP3, PWWP2B, ARHGEF5, LRFN2, C10orf95, MEDAG,
MANSC4, KRTAP2-1, KLHL42, AVEN, IQSEC3, GNA11, TLCD4-RWDD3, TLCD4, TENT4B, KRT7, CLIP4, BCL7A, CAMK2G, FAAH, VWA5B2, HSPBP1, THAP4, TGFBR1, NEFH, NBPF1, KRABD3, GAGE2C, GAGE2B, GAGE2A, BPTF,
ATG4B, SNRK, RET, GPR143, ATP2A3, SORCS1, SMTNL2, NODAL, NCOA6, JPH1, INSIG1, ANO2, RNF225, FDFT1, DIDO1, TTC28, EPRS1, TMEM87B, ST3GAL4, KRAS, SLX4IP, SEC31B, CALHM6, LRRFIP1, CNTN4,
SPIN1, MIER2, EPHB3, CDH7, ST3GAL5, SLC25A15, PER3, MATN3, CRYBB2, RBM20, KCNIP1, SYCE1, PPM1M, PCYT2, MCMBP, YEATS2, RSPO4, PTGES2, LFNG, SH2D3C, HTRA1, BAG6, WNK1, NACC2, CELF2,
ZNF746, TMEM163, ARSI, AKAP7, YPEL2, GPRIN2, CTBP1, CACHD1, IQSEC1, CHRNA3, ZBTB38, PRRG3, MAP6, ANKRD36B, TNRC6A, SYCP2, SQLE, LRP5L, IL17D, FAM217B, CENPVL2, CENPVL1, ZAR1, VPS54, SPMIP8,
DENND1B, SLIT3, HSPA12A, GNB4, FOXS1, CD99L2, PIANP, INPP5A, HHIPL1, STXBP5, INSYN1, HDAC11, CSRNP1, WAPL, LCOR, MAP1LC3A, CXXC1, CLPTM1L, POFUT1, PLXDC1, PLAGL2, MFSD6L, DRC5, GNB2, GLRX3,
UTF1, EN2, TTC9, TMEM37, SFT2D3, MTARC1, ASGR2, PTHLH, NEURL4, TMEM74B, STX2, SHCBP1L, MCU, HPS6, GRHL2, DMRTB1, ZNF639, RBFOX2, RALGPS1, DNAH9, ARFGEF2, TBC1D10B, RHBDF1, MYL11, FGF8,
PALS2, HEBP1, CDX1, DICER1, CDC14C, BAALC, ABHD12B, ZNF275, SLC7A2, SLC35G5, RCAN3, LYPD6B, CDC42BPB, ANKRD65, ZNF48, SMPD2, SFRP5, PPIL6, NATD1, ELAPOR2, SEZ6L, FAM110C, CELSR2, VSTM2L, PIWIL1,
MIB2, LAD1, CADM2, ZDHHC23, SIRPA, PFN4, MIDEAS, MAP2K4, FAM228B, DCLK1, CTNNA2, CLDN10, ALOX12, NEURL1B, ESR1, ZFAND6, SLCO3A1, PLEKHG1, ADAMTSL3, TBC1D14, SYNDIG1, LRRC43, DUSP16, CNNM3, CD8B,
EEIG1, EPHB2, DCDC2C, CRTAC1, SYNJ2, RIMKLA, RAB7A, PPL, PLCG2, NT5M, MTMR7, LPAR1, HEYL, FZR1, SPEG, PGAM5, PDZRN3, LPIN2, FKBP4, SYN3, SIM1, PLEKHA8, AFF3, SOX10, SNORC,
ARHGEF35, SMIM10L2A, SGPP2, OPCML, NFATC2, MBNL3, BMF, WDFY3, PCED1B, MTCH1, LIMS2, HPDL, CLSTN1, AMIGO2, SH3BP4, MYRIP, LYPD6, LRRC37A3, ESPN, DENND10, CFAP410, L3MBTL4, KIAA1549L, C2CD2, TARBP1,
SEPTIN9, OSBPL5, LY6K, DYNC2I2, CPNE5, CAPZB, ABCB10, TCERG1L, SLC6A11, HTATIP2, HSD11B2, GDF10, FOXD2, EYA1, BCL7C, TYRO3, SORCS3, SLC2A14, NOD2, CYS1, ANXA11, UROS, PRIMA1, OLFM1, MAPK8IP3,
LRRC8D, LIFR, HSF1, FRYL, CDH23, ABTB3, BOP1, BICC1, BCCIP, ACSL1, ZFP37, USP3, TMEM170B, SUSD1, STOX1, SORT1, HTR7, BACE2, PRSS23, IL13, GPR26, DNER, CCDC149, ADCY3, TAF7L,
SLC25A29, PTOV1, KCTD6, GABRA5, COBL, CD8B2, LHFPL4, ZNF484, VPS26B, TDRD12, RAB11FIP2, NPB, NHLRC1, NCAPD3, MYO18A, CITED4, CATSPER2, AP1S2, WDR5, DGAT2, ARHGEF28, USP2, SMAP2, SATB1, RGPD8,
RGPD5, RAB3IL1, PODXL2, PDPK1, ASAP1, YBX2, SNX25, SEMA3F, CPNE9, CFAP97, CD276, WIPF3, PRXL2C, PRR23B, MAPK9, LDLRAD3, KCNA3, GPR135, DNMT3B, TPST2, TMEM164, RHOC, MISP3, MAP2, GAREM2,
ULK2, PGBD5, MCOLN3, FA2H, RELA, RAB32, KDM3B, GLDN, ETS2, CRYL1, COL23A1, ARFGEF3, TMOD2, SEC61A2, LYSMD2, LIMD1, KLF14, HOMER1, ARRB1, ADAMTS16, UCN, TSPYL5, SYNE1, SPNS2, PHC2,
PABPC1L2B, MYO5B, IKZF1, HSF4, GPCPD1, CCDC124, UPF1, SLC30A3, HRK, CYTH3, APOB, ZMAT2, RCC2, GUCY2D, ADGRA1, SPRED1, PTPRM, MOGAT1, FGFBP3, FAM171A1, EPO, ELMOD1, CIB2, ATP6AP2, AKR7A3,
ABR, SYT12, SLBP, SAPCD2, PHF24, KIF1B, KCNF1, FES, DYNC1LI2, CAMK2N1, ZFYVE9, ZBTB7C, UBE3C, TPRN, PLK5, PLEKHG4B, NFIB, L3MBTL1, JAZF1, GET4, FAM107A, DLG5, DENND6B, CLEC14A, C19orf12,
ATPAF1, AFAP1L2, UBE2E3, TMEM98, TMEM185B, TBC1D8, NIBAN2, MACROH2A2, FAM241B, UTP25, THPO, TANC2, SLC25A13, SENP3, MSL3, MAP7D2, ETNK2, DPYSL2, CHRD, ZNF652, YTHDF1, SUSD3, SCARB1, RNF182, PRR23A,
PLEKHF1, OCRL, IL12RB2, HMGN1, ARHGAP28, AMMECR1L, AKT1, SULT1A1, ST3GAL3, SPTLC2, SLC22A15, SLC71A2, GPR150, FNDC3B, FBXO34, UNC5D, FAM199X, F8A3, F8A2, F8A1, F8, DST, BEND6, FJX1, B3GNT9,
ADA, TOP2B, TMEM54, TESK1, SLC24A4, SCN5A, MFHAS1, FGF14, MIMS2, ASPG, AKAP1, ZBTB47, PLCG1, MIER3, LRRC14B, LDLRAP1, KANK1, HSPG2, GPR68, EIF4G1, CDK9, AMIGO1, ZNF512B, STON2, MGAT4A,
KIF19, XYLT1, VAMP2, SEZ6, PEX10, PCSK1N, FSTL4, CD300A, BID, BCORL1, WHAMM, PTPRT, PSMB6, POGLUT3, NKX2-4, LRRC75B, GRM6, VKORC1L1, RNF175, PLXNB1, NIN, HSF5, HOXC8, GSPT1, GJD2,
CTBP2, CPM, ATXN2L, ASTN2, WWP1, NDE1, NCK2, ITIH5, CTSF, TLK2, SNX30, SCYL3, ODC1, GPM6B, FAM78B, USP44, NTNG2, MAPKAPK2, LINC02210-CRHR1, LETM1, JAK1, ITPRIPL1, IGDCC3, HSP90AA1, HDGFL1,
FOXJ2, ASPHD2, AK3, UGCG, SYNC, RBM17, RBFOX1, RASGEF1A, RAB3IP, ORAI1, MICAL2, EYA2, ELFN2, CGNL1, CCDC88C, ZHX1-C8orf76, ZHX1, ZC3HAV1L, TSSK3, TMEM44, TMEM158, PRAG1, NUDT14, LRRC37B, GAGE12F,
FAM229A, CRACDL, ZC3H12A, TIGD3, PKD1, NUTM2E, HS3ST2, DOK7, CTSD, CMPK2, ADAM12, TPD52, RETREG1, PREP, NPR1, MYH9, KCNK4, GKAP1, EVI5L, ELANE, CERS3, CCDC3, BFSP1, BCL3, ATP11A,
ARHGAP32, TXNRD3, TMEM150C, SLC7A10, SLC16A10, RYR2, RNF220, RHOU, GBA1, THAP12, RP9, RGP1, PSME4, PKD2, ILKAP, GVQW3, GID8, GBA2, FHL1, ELOVL2, ACYP2, SURF4, MGAT3, HDAC7, FGF18,
FDX1, COMMD7, CDYL, BRD7, ARHGAP29, MTM1, FRAT1, CNN3, CFAP46, CDH22, AMZ1, TOMM20L, TMEM220, THBD, SLC7A1, SAC3D1, PLEKHG4, OSBPL2, ITSN1, GLIS1, ENGASE, DOCK8, DGAT1, CRYZL1, CDR2L,
CDK2AP1, ARAP2, ALKBH5, URGCP-MRPS24, URGCP, STAU1, PINK1, PDE8B, PABPC1L2A, MEIOB, HECTD2, DEUP1, CYP7B1, CTHRC1, COL9A3, CNNM1, CHST13, AEBP1, ACSL3, RBP7, PAQR7, LTBR, IL20RA, IL13RA1, GPR146,
GDNF, FOCAD, EPHX3, DLGAP1, WDR1, TBC1D30, SDK1, SACS, RGMA, SLC71A3P, KCNMA1, JPT2, FGF3, CCDC92B, BSPRY, UBAC1, TPR, TAFA5, SPEN, SPATA18, SLC30A8, SERPINE2, ODR4, MFSD2B, LAMA1,
KNDC1, GRID2IP, CTSZ, ABO, ZNF518B, TMEM235, RNF187, NKAIN1, KMT5A, HOXD8, GAL3ST4, CPT1A, AHNAK2, RPS6KA4, PRDM10, MTMR10, DDAH1, CST6, CHST15, PRMT8, PAX2, CD99, CD248, SLC2A1, PAPLN,
KRT72, KCNB2, DNAJC21, CTDP1, AKAP19, ADRB1, ADAMTSL2, ZNF777, YBX1, PCBD2, ME2, LRRC75A, LOXL4, KCTD2, FYN, FHL3, FGD1, DHCR24, COPG2, ATP5PD, AQP5, TMEM47, TDRD6, SLC22A31, SIAH1
